Compound: PD061418
Species: Homo sapiens
Database: Probes & Drugs

Targets (6):
- AMPC: biochemical pActivity 4.0
- LMNA (lamin A/C): biochemical pActivity 4.95
- RORC (RAR related orphan receptor C): biochemical pActivity 6.8
- NPSR1 (neuropeptide S receptor 1): biochemical pActivity 4.9
- HTT (huntingtin): biochemical pActivity 5.25
- ALDH1A1 (aldehyde dehydrogenase 1 family member A1): biochemical pActivity 4.85
